# Luminal epithelial cell, Breast

Organism: Homo sapiens
Source: CellMarker 2.0
Tissue: Breast
Condition: normal

Marker genes (7):
- FLOT2 (flotillin 2): reported as ESA; experiment (PMID 11914275)
- MUC: experiment (PMID 11914275)
- ANKRD30A (ankyrin repeat domain 30A): single-cell sequencing (PMID 29795293)
- CK18: experiment (PMID 16541310)
- Cytokeratin-19: experiment (PMID 10639738)
- ETFA (electron transfer flavoprotein subunit alpha): reported as EMA; experiment (PMID 16541310)
- SYTL2 (synaptotagmin like 2): single-cell sequencing (PMID 29795293)

Cell Ontology: CL:0002326
Papers: Dual immunofluorescence labeling with cell-specific markers localizes BRCA1 in both basal and luminal epithelial cells in primary outgrowth from noncancerous mammary ductal and alveolar preparations. Cell and tissue research 2000 (PMID 10639738) | Isolation, immortalization, and characterization of a human breast epithelial cell line with stem cell properties. Genes & development 2002 (PMID 11914275) | Telomerase immortalization of human mammary epithelial cells derived from a BRCA2 mutation carrier. Breast cancer research and treatment 2006 (PMID 16541310) | Profiling human breast epithelial cells using single cell RNA sequencing identifies cell diversity. Nature communications 2018 (PMID 29795293)
